Organism: Mus musculus
Source: Enrichr library Allen Brain Atlas
Set type: genes expressed above or below the brain average in a brain structure
Resource: http://www.brain-map.org/

Up-regulated or higher (301):
Aacs, Abcc12, Abhd16a, Aco1, Actg1, Actl6b, Acy1, Adcy5, Adgre1, Adora2a, Adrb1, Afg1l, Akap1, Akirin1, Ankra2, Ap2m1, Ap3s1, Arf3, Arhgdia, Arhgef2, Arpp21, Ascc2, Bnc1, Atoh8, Atpsckmt,
Atxn1, B3galt2, B3gnt2, Bbip1, Bcl11b, Bmp3, Bmp4, C10ORF54, C10ORF90, C12ORF66, C12ORF71, C19ORF43, C1qtnf4, C5ORF52, Cabp2, Camk1, Casp3, Catsperb, Ccdc54, Ccdc81, Cckbr, Ccn2, Ccne1, Cd28, Cdc34,
Cdc37, Cdo1, Cenpt, Chmp1b, Chrnd, Clec7a, Clip4, Clspn, Clu, Cmpk1, Cnga1, Cntn5, Col23a1, Cpne4, Cpsf3, Crhr2, Crtc2, Cs, Csnk2a1, Csrnp2, Cwc22, Cwc25, Cwh43, Cyld, Dab2ip,
Dach1, Dgkb, Disc1, Dkk2, Dnajc10, Dner, Dock3, Dolpp1, Drd1, Drd2, Dusp3, E2f3, Efna1, Egln2, Egr4, Eipr1, Elfn1, Epha3, Epha7, Exosc2, Fam110c, Farp1, Fat1, Fbxl6, Fbxo45,
Fcer2a, Fem1a, Fhl2, Foxg1, Fstl3, Fut2, Galk2, Gas2l3, Gipc1, Gnal, Gnao1, Gnb4, Gnb5, Gng3, Gpr6, Gpr83, Gpr88, Gprin3, Grem2, Gstz1, Has2, Helb, Hexb, Hip1, Hmgcr,
Hs3st1, Hs3st2, Htr2a, Igsf21, Ikbkb, Il12a, Il20, Ivns1abp, Jdp2, Kazn, Elk3, Kcnk2, Kctd11, Klk9, Krt23, Lag3, Lancl2, Lingo3, Lmo7, LOC102723545, Lpl, Lrrk2, Man2b1, Mbtd1, Melk,
MGC50722, Mindy4, Mlx, Mmadhc, Mn1, Moxd1, Mpdu1, Mphosph6, Mms19, Mxd4, Nagk, Nanos1, Nanos2, Necab2, Negr1, Ngef, Nlk, Nmt2, Nphp1, Nptx2, Nr0b1, Ntm, Ocrl, Otof, Otud6a,
Oxtr, P4ha2, Pabpn1l, Pard3, Pbx3, Pcif1, Pcsk5, Pcsk9, Pde4b, Pde6b, Pde7b, Pdgfc, Pdlim7, Pdzrn3, Penk, Pex5, Pgbd1, Phactr1, Pibf1, Pid1, Pif1, Pip4k2c, Ccn3, Plxnd1, Pnrc1,
Podnl1, Polr2k, Pou5f2, Ppfibp1, Ppp1ca, Ppp1r7, Ppp2ca, Ppp2r2a, Prkar2b, Prkci, Prkcq, Prph, Psph, Ptgs1, Ptn, Ptpn6, Ptprg, Pum1, Qsox2, Rarb, Rasd2, Rasgef1b, Rasgrp2, Rbfox1, Rem2,
Rgs9, Ric8b, Riok3, Rmnd1, Rnf121, Rnf167, Robo2, Rps6ka5, Rrad, Runx3, Samd4b, Sbsn, Scn11a, Sdk1, Selplg, Serpina9, Siglecg, Sirt5, Slc15a1, Slc17a4, Dda1, Slc22a1, SLC22A24, Slc25a22, Slc25a43,
Slc2a2, Slc30a7, Slc35a4, Slc39a11, Slc68a1, Slc9a9, Slk, Slpi, Snrpb2, Sorbs2, Sorcs2, Spata13, Spats1, Speg, Sptlc1, St14, Stk26, Strn, Stx1a, Sytl5, Tac1, Tacr1, Tafa2, Tas2r131, Tbr1,
Tctn3, Tent5a, Tfec, Tff3, Tmem11, Tmem120b, Tmem138, Tmem242, Tmem40, Tnfrsf8, Tomm6, Tomm70a, Trim9, Tsnax, Tspan13, Tyro3, Tyrobp, Ube2q1, Vamp2, Vopp1, Wdr13, Wdr74, Xkr7, Zfp148, Zfp346,
Zfp830

Down-regulated or lower (300):
Abca1, Acadl, Adam30, Adcy7, Adgrv1, Adipor2, Adpgk, Ahnak, Aicda, Aifm3, Akap12, Aldoc, Ambn, Ankrd55, Ano10, Anxa1, Anxa4, Anxa5, Arhgap12, Atp11a, Atp7a, Atp7b, Avil, Avl9, B3galnt2,
B3gat3, Bicc1, Btd, C16ORF13, C16ORF52, C16ORF54, C16ORF58, C16ORF90, C17ORF53, C1ORF228, C1ql2, C21ORF62, C5ORF63, Caprin2, Casp9, Ccdc120, Ccdc61, Ccdc78, Cd151, Cd3g, Cd63, Cd83, Cdr2l, Cebpg, Ces4a,
Cetn1, Cgn, Chpt1, Chtf18, Cldn4, Clic3, Cmtm8, Col15a1, Col4a5, Col4a6, Cpt1a, Crebl2, Crlf2, Crygn, Cstb, Ctif, Cubn, Cwf19l2, Cxcl5, Cxxc4, Dbx1, Dennd4b, Dio1, Dlec1, Dscam,
Dsg3, Dydc2, Emb, Ephb3, Fancc, Fbxl13, Fchsd2, Fermt3, Fgf17, Fmnl3, Fsd1l, Galm, Gcsh, Gemin5, Gfral, Ghrh, Gjb6, Glra1, Glrx5, Gnpda2, Gpc4, Gpc6, Gpld1, Gpn1, Gpr108,
Gucy2c, Gys2, Hccs, Hcrtr1, Hemk1, Hjurp, Hopx, Htr2b, Hus1, Hycc2, Icmt, Il17rc, Il27ra, Il6st, Insl6, Iqsec1, Isca2, Itga2, Itga3, Itga8, Itgb3bp, Itih3, Kcng4, Kcnj8, Kctd5,
Kctd8, Klhl34, Kndc1, Kntc1, Krt81, Laptm4a, Lcn9, Lctl, Lgals3bp, Lgi4, Lhx5, Lpxn, Lrig1, Lrrc8c, Lsamp, Lsm5, Ltc4s, Lvrn, Ly6g5b, Lztfl1, Mael, Map3k1, Ebf3, Marco, Mavs,
Mcm8, Mex3c, Mkrn2, Mkrn3, Mmel1, Mrps11, Mrps15, Msto1, Mtss1, Mustn1, Myb, Nags, Ndufa1, Ndufc1, Nrf1, Nfyc, Nid1, Nkain4, Nlrp3, Notch2, Noxo1, Nrbp1, Nrg4, Ntn4, Odf4,
Onecut1, Or1m1, Or2b11, Or51e1, Or51s1, Orc3, Osbpl1a, P2rx5, P2ry1, Pabir2, Pals1, Pals2, Pank2, Pappa2, Paqr8, Parva, Pcdhb2, Pcyt1a, Pdgfd, Pdp2, Pex7, Pgghg, Phf20, Phldb2, Phospho2,
Pilra, Pla2g12a, Pla2g7, Pla2r1, Plcb4, Plcd1, Pld5, Plg, Plin3, Pou2af3, Pou4f1, Prkaa1, Prkn, Prkra, Prlr, Prom2, Prpsap2, Prr5l, Psmd5, Pudp, Rab20, Ret, Rhof, Rassf4, Rnh1,
Rps17, Rptn, Sall4, Sdsl, Sec24b, Serpind1, Serpinf1, Slc13a3, Slc16a3, Slc1a7, Slc25a15, Slc25a31, Slc25a34, Slc35e4, Slc39a12, Slc4a9, Smarcd2, Snx22, Sox13, Spag4, Spast, Spice1, Srebf1, Stat3, Steap2,
Stk24, Sun3, Syt4, Syt8, Sytl3, Taf9b, Tead1, Tektl1, Thsd4, Tie1, Tjp3, Tlr7, Tmem145, Tmem190, Tmem232, Tmem61, Tmem80, Tmx1, Tnfsf13b, TP53BP2, Tpcn2, Tpra1, Trim28, Trim29, Trmu,
Tsc22d3, Tspan6, Tspan8, Tstd1, Ttc38, Ttc4, Ttll8, Txlng, Ube2u, Upf2, Usp40, Vamp1, Vars1, Vav1, Wdr31, Wnt2b, Wnt4, Wnt6, Yars1, Zbtb49, Zfp24, Zfp423, ZNF559-ZNF177, ZNF566, ZNF567

Set: ventral endopiriform nucleus
